# GOBP_REGULATION_OF_PODOSOME_ASSEMBLY

Organism: Homo sapiens
Source: MSigDB 2026.2.Hs, GO biological process

regulation of podosome assembly

Members (6):
- CSF2 (colony stimulating factor 2)
- FSCN1 (fascin actin-bundling protein 1)
- HCK (HCK proto-oncogene, Src family tyrosine kinase)
- IL5 (interleukin 5)
- KIF9 (kinesin family member 9)
- TNF (tumor necrosis factor)

Exact source: GO:0071801
